hippo signaling (GO:0035329)
Mus musculus, miEAA, GO Annotations indirect mature

microRNAs (41):
mmu-miR-1197-3p, mmu-miR-466n-3p, mmu-miR-590-3p, mmu-miR-706, mmu-miR-181a-5p, mmu-miR-331-3p, mmu-miR-223-3p, mmu-miR-1948-3p, mmu-miR-1981-5p, mmu-miR-15a-5p, mmu-miR-1971, mmu-miR-375-3p, mmu-miR-141-3p, mmu-miR-410-3p, mmu-miR-297a-5p, mmu-miR-374c-5p, mmu-miR-10a-5p, mmu-miR-302a-3p, mmu-miR-541-5p, mmu-miR-149-5p, mmu-miR-3073a-5p, mmu-miR-882, mmu-miR-17-5p, mmu-miR-344e-3p, mmu-miR-362-3p,
mmu-miR-329-3p, mmu-miR-665-3p, mmu-miR-324-3p, mmu-miR-3093-5p, mmu-miR-34b-5p, mmu-miR-185-5p, mmu-miR-344d-3p, mmu-miR-3473a, mmu-miR-124-3p, mmu-miR-369-3p, mmu-miR-10b-5p, mmu-miR-3071-5p, mmu-miR-374b-5p, mmu-miR-26a-5p, mmu-miR-3072-3p, mmu-miR-339-5p
